Organism: Homo sapiens
Source: Enrichr library Enrichr Users Contributed Lists 2020
Set type: gene lists contributed by users
Resource: https://maayanlab.cloud/Enrichr

Genes (846):
AAK1, ABCC10, ABCD3, ABCG4, ABO, ABR, ABRACL, ABTB2, ACOT7, ACTB, ADAM12, ADAMTS1, ADAMTS10, ADAMTS8, ADAP1, ADAT1, ADCYAP1, ADCYAP1R1, ADRA1A, ADRB3, AEBP1, AGAP2, AK4, AK4P3, AKAP5,
ALK, ALOX15, ALPG, ALPI, ALPP, AMIGO3, AMZ1, ANKLE1, ANKRD33B, ANKRD52, AP1M1, AP1S3, AQP6, ARID1A, ARID1B, ARL4C, ARMC8, ARTN, ARX, ASB6, ASIC3, ASPNAT, ATP2A2, ATP2A3, ATP9B,
ATXN2L, AUTS2, AVP, AXIN2, B3GNT4, B4GALNT1, B4GALNT3, BACH2, BAHCC1, BARX2, BATF3, BAZ1A, BAZ1B, BBX, BCL2, BCL2L1, BCL2L10, BCL7A, BHLHA15, BHLHA9, BHLHE22, BHLHE23, BIRC5, BMI1, BRAP,
BRINP3, BSG, BSX, BTBD9, BUB3, C1GALT1, C1QL2, C1QTNF5, C2CD4B, C2CD4C, CA9, CACNA1C, CACNA1H, CACUL1, CALY, CAMKK1, CAMLG, CAMSAP1, CBLN2, CBX4, CCDC166, CCDC177, CCDC40, CCDC85A, CCND1,
CCND2, CCNT1, CCT3, CD151, CD300LB, CD33, CD55, CD63, CDC42EP4, CDH16, CDH20, CDHR2, CDK13, CDK17, CDK4, CDK5R2, CDR2, CDX2, CELSR1, CEMIP, CEP95, CES2, CFAP144, CFAP144P1, CFAP184,
CFAP43, CHAD, CHADL, CHD5, CHMP1B, CHST14, CHST2, CHSY3, CIDEB, CITED4, CLCF1, CLCN7, CLIC4, CNIH3, CNN1, CNNM3, CNTFR, COL27A1, COLGALT2, COMMD3-BMI1, COMT, COPS7A, CORIN, COXFA4L2, CPAP,
CPEB2, CPNE8, CPSF4, CPSF7, CPT1A, CR2, CREB3L3, CSMD1, CTSB, CTXN1, CUEDC1, CYB5R3, CYGB, CYP20A1, CYP26C1, CYP2D6, CYP2D7, CYP2T1P, CYP4F3, CYP51A1, CYP7B1, CYTH3, CYYR1, DACT2, DDHD1,
DDX39A, DDX50, DERL1, DGKI, DHCR7, DHH, DHX58, DLL3, DLX4, DMRT1, DNAAF5, DNAH2, DNAJA1, DNAJC10, DNAJC16, DNAJC30, DNM3, DNMT3L, DPF2, DPYSL2, DPYSL3, DPYSL4, DRD5, DRGX, DSCAML1,
DUOX1, DUS1L, DUSP4, DUSP6, DYRK2, EBF2, ECH1, EDIL3, EEFSEC, EFNA1, EFNA2, EFNA3, EFR3A, EGFR, EGLN1, EHD2, EIF4A2, EIF4H, EML1, EMX1, EMX2OS, EN2, ENO2, ENSA, EP400,
EPO, ERLIN2, ERRFI1, EVC2, EXOSC3, FAM163A, FAM163B, FAM20C, FAM78A, FANK1, FASN, FASTKD5, FBLN7, FBXO42, FENDRR, FEZF2, FGD5, FGF12, FGF4, FGF9, FIP1L1, FIS1, FKBP15, FKBP2, FLRT2,
FLT3, FMN2, FNIP1, FOXB2, FOXC1, FOXD1, FOXD4, FOXD4L1, FOXD4L3, FOXD4L4, FOXD4L5, FOXD4L6, FOXE1, FOXR1, FRG2, FRG2B, FRG2C, FSCN1, FUCA1, FZD1, FZD10, FZD5, GABRA5, GALP, GALR2,
GALR3, GAPDH, GATA4, GATA5, GBX2, GCGR, GCLC, GCNT3, GDF3, GFRA2, GFY, GIMAP5, GLDC, GLG1, GLI1, GLS2, GLT8D1, GLYCTK, GNAS, GNG4, GOLPH3, GOLT1B, GOT1L1, GPER1, GPR135,
GPR150, GPR26, GPR27, GPR6, GPT, GRAMD4, GRIA2, GRIFIN, GRIK1, GRIN2A, GRINA, GRM3, GRM7, GSTP1, GSX1, GTF2E2, GTF2I, GULP1, HAS1, HAUS3, HBEGF, HCN2, HDAC1, HDAC10, HDGF,
HECW2, HES2, HHIPL2, HIVEP2, HK2, HLX, HMX1, HMX3, HOTAIRM1, HOXA11-AS, HOXA4, HOXA7, HOXB1, HOXB7, HOXC13, HOXC4, HPSE2, HRK, HS3ST3B1, HSBP1, HSPB7, HSPH1, HTR1A, HTR1D, HVCN1,
IBA57, IER5, IFFO1, IGF2BP3, IGFBP6, IMMP2L, IMPDH1, INSRR, IQSEC3, IRF2BP2, IRX2, IRX3, IRX5, ISYNA1, ITGAL, ITGB3, ITPKA, JAK1, JOSD2, KANK3, KBTBD11, KBTBD13, KCNA1, KCNG4, KCNH3,
KCNJ9, KCNK12, KCNK3, KCNK4, KCTD1, KCTD8, KDM5B, KDM7A, KIF26A, KIT, KITLG, KLHL21, KMT2B, KMT5B, KRT78, KRTAP13-2, KRTAP13-4, KRTAP5-10, KRTAP5-2, KRTAP5-7, KTI12, LAMC2, LARGE2, LATS2, LBH,
LBX1, LCN10, LCN9, LDHD, LENG8, LHX1, LHX2, LHX5, LHX6, LHX8, LMNB1, LMO2, LMO4, LONRF1, LRBA, LRIG1, LRIG3, LRRC10B, LRRC24, LRRC34, LRRC71, LRRD1, LSS, LZTS1, MANSC1,
MAP3K9, MAP4, MAP6D1, MAPK14, MARCKSL1, MAS1, MAZ, MCF2L, MDM4, MED12L, MEGF9, MEIS2, METRNL, MFRP, MGA, MIER2, MIR124-1, MIR124-2, MIR133A2, MIR181D, MIR196A1, MIR202, MIR208A, MIR25, MIR760,
MKKS, MLC1, MLLT11, MMP2, MMP21, MMP23B, MMP9, MN1, MNX1, MOB1A, MOSPD3, MPZ, MRPL28, MRPS21, MSL2, MSX1, MTA2, MXI1, MYO1C, NAA30, NAB2, NADK, NAGLU, NAPRT, NAV3,
NCAM1, NCAPD3, NCDN, NCKAP1, NCOR2, NDRG1, NDUFAF8, NDUFV1, NEFH, NEIL1, NEIL2, NEUROG1, NHLH2, NKD2, NKX2-3, NKX2-6, NKX6-2, NKX6-3, NLRP10, NLRP2, NLRP6, NLRP7, NOD1, NODAL, NOM1,
NOP2, NOS3, NOTCH1, NOTO, NOTUM, NPC1L1, NPTX2, NPTXR, NR5A1, NRL, NRN1, NRP2, NRROS, NT5DC2, NT5E, NTNG2, NUCLEOLIN, NUDT3, NXPH4, OGDH, OLIG1, ONECUT3, OSBPL5, OTOP1, OTP,
OXLD1, P2RY1, PANK4, PAQR6, PARP12, PAUPAR, PAX1, PAX2, PAX5, PBK, PCDH8, PCDHA1, PCDHA7, PCDHA9, PCDHB10, PCDHB9, PCDHGA9, PCDHGB2, PCDHGB4, PCNT, PCSK2, PCYT2, PDCD1, PDCD7, PDE10A,
PDE9A, PDF, PDGFA, PDXP, PELI1, PER1, PER2, PEX10, PFN3, PGAM5, PGGT1B, PGRMC1, PHF21B, PHLDA3, PHRF1, PHYHIP, PIGL, PIM3, PITPNC1, PLA2G2E, PLCG1, PLEKHA2, PLEKHA7, PLEKHA8, PLEKHA8P1,
PLXNA2, PLXND1, PMF1, PMF1-BGLAP, PNPLA6, PNRC2, POLR1E, POPDC1, POU3F3, POU6F2, PPA2, PPARA, PPP1CC, PPP1R14A, PPP1R3G, PRDM13, PRF1, PRKAB1, PRPH, PRR30, PRRX1, PRSS57, PSAPL1, PSTPIP1, PTCD1,
PTGIR, PTHLH, PTK6, PTMA, PTPRH, PUSL1, PVT1, PYCARD, PYCR3, RAB2A, RAC3, RASGEF1C, RASIP1, RASL10B, RASSF8, RBL1, RBM14, RBM14-RBM4, RBM24, RBM33, RBM34, RBP7, RCC1L, RCOR2, RCOR3,
REC8, REEP3, RERE, RGS4, RGS9BP, RHOA, RIMBP3, RIMBP3B, RIMBP3C, RIPK3, RNASE1, RNF216, ROGDI, RP1L1, RPL14, RPL22L1, RPL36, RPS25, RRAD, RRBP1, RTEL1, RTN2, RUBCN, RXFP3, S100A2,
SAP25, SARAF, SCAF11, SCARF2, SCN1B, SCRT1, SDHAF3, SDK1, SEC14L1, SEC23IP, SELENOV, SEMA6A, SERGEF, SETD3, SETD5, SFMBT1, SFN, SFRP2, SGCZ, SH3BP4, SHB, SHCBP1, SHROOM1, SIGLEC6, SIPA1,
SIX5, SLC16A12, SLC17A6, SLC24A4, SLC25A21, SLC25A23, SLC27A3, SLC30A1, SLC41A1, SLC43A2, SLC4A11, SLC50A1, SLC6A15, SLC6A3, SLC7A6OS, SLF2, SMAD5, SMAD6, SMARCD1, SMO, SMTNL2, SNAP25, SNX13, SNX7, SOD3,
SOX10, SOX14, SOX17, SOX18, SOX2, SOX21, SPACA1, SPINT2, SREBF2, SRF, SS18, SSTR3, SSTR5, ST8SIA1, ST8SIA5, STAC2, STMN3, STXBP6, SULF2, SUPV3L1, SYNDIG1, SYNGR3, SYNM, SYT12, SYT8,
TACC3, TAF1C, TAF4, TAGLN2, TANGO6, TARDBP, TBL3, TBX20, TBX3, TCEA3, TCF7L1, TFAP2A, TFAP2C, TFAP2D, TGFB1I1, THAP4, THBS4, TIAM1, TIMM17A, TIMM22, TLE4, TM2D2, TM9SF4, TMED7, TMED7-TICAM2,
TMEM127, TMEM150A, TMEM200B, TMEM255B, TMEM92, TMTC2, TNFAIP2, TNFAIP8, TNRC6A, TNXA, TNXB, TONSL, TOP1, TOR4A, TRHDE, TRIM25, TRIM27, TRIM44, TRIML2, TRMT10A, TRNP1, TRPM2, TSHZ3, TSPAN13, TSPYL1,
TSPYL6, TSTD3P, TTYH3, TUBB2B, TUBB4A, TUBGCP2, TYRO3, TZMP1, U2AF2, U2SURP, UBALD1, UBAP1, UBE2Z, UBE3C, UCKL1, ULBP1, ULBP2, ULBP3, ULK1, UNC119, UNCX, UPP1, USH1G, USP14, USP48,
VAMP1, VAT1L, VGLL2, VPS13D, VSTM2B, VSTM2L, VWA1, VWC2, WDR24, WDR26, WDR74, WDR86, WFS1, WIF1, WNT1, WNT10A, WNT3A, WNT7B, WNT9A, WRAP73, WT1, XKR8, ZBTB18, ZBTB7A, ZDHHC2,
ZFPM1, ZHX1, ZIC1, ZIC2, ZIC5, ZNF268, ZNF281, ZNF287, ZNF3, ZNF398, ZNF469, ZNF484, ZNF574, ZNF628, ZNF689, ZNF7, ZNF800, ZNF827, ZNF846, ZNF879, ZNRF1

Gene list: increased in spop mutant
